positive regulation of adherens junction organization
Homo sapiens, Harmonizome dataset GO Biological Process Annotations

Any process that activates or increases the frequency, rate or extent of adherens junction organization. (Gene Ontology, GO_1903393)

Link: http://amigo.geneontology.org/amigo/term/GO:1903393
Set type: biological process
Association: gene-biological process associations from curated gene annotations
Measurement: association by literature curation

Genes (20):
COL16A1 EPB41L5 HRG ITGB1BP1 KDR LIMS1 MYOC PPM1F PTPN23 PTPRJ RAC1 ROCK1 S100A10 SDC4 SFRP1 SMAD3 TEK TSC1 VEGFA WNT4
